synapse assembly involved in innervation (GO:0060386)
Homo sapiens, miEAA, GO Annotations indirect mature

microRNAs (58):
hsa-miR-30c-2-3p, hsa-miR-383-3p, hsa-miR-7106-5p, hsa-miR-30a-5p, hsa-miR-30b-3p, hsa-miR-450a-1-3p, hsa-miR-4457, hsa-miR-6766-5p, hsa-miR-769-5p, hsa-miR-4483, hsa-miR-6134, hsa-miR-6769b-5p, hsa-miR-30c-1-3p, hsa-miR-8485, hsa-miR-30c-5p, hsa-miR-4728-5p, hsa-miR-6779-5p, hsa-miR-6513-5p, hsa-miR-1-3p, hsa-miR-30b-5p, hsa-miR-329-3p, hsa-miR-30e-5p, hsa-miR-92a-3p, hsa-miR-513b-5p, hsa-miR-624-3p,
hsa-miR-7854-3p, hsa-miR-6785-5p, hsa-miR-362-3p, hsa-miR-3913-5p, hsa-miR-6769a-5p, hsa-miR-6884-5p, hsa-miR-6788-5p, hsa-miR-6745, hsa-miR-4478, hsa-miR-7162-3p, hsa-miR-7160-5p, hsa-miR-125b-2-3p, hsa-miR-363-5p, hsa-miR-1273h-5p, hsa-miR-3165, hsa-miR-30d-5p, hsa-miR-6756-5p, hsa-miR-485-5p, hsa-miR-6780a-5p, hsa-miR-149-3p, hsa-miR-887-5p, hsa-miR-6799-5p, hsa-miR-3929, hsa-miR-3974, hsa-miR-3689c,
hsa-miR-665, hsa-miR-3689a-3p, hsa-miR-3122, hsa-miR-7977, hsa-miR-6748-5p, hsa-miR-1293, hsa-miR-3689b-3p, hsa-miR-6883-5p
